Organism: Caenorhabditis elegans
Source: Gene Ontology annotations
Aspect: molecular function
Evidence codes: IEA electronic annotation

Genes annotated directly (3):
- catp-7 (Cation-transporting ATPase): enables, IEA
- catp-6 (Cation-transporting ATPase 13A3;Cation-transporting P-type ATPase N-terminal domain-containing protein;putative cation-transporting ATPase catp-6): enables, IEA
- catp-5 (Cation-transporting ATPase;Cation-transporting ATPase catp-5): enables, IEA

Further genes annotated to more specific terms (26):
- catp-4 (Sodium/potassium-transporting ATPase subunit alpha)
- D1007.15 (Cation-transporting P-type ATPase C-terminal domain-containing protein;Cation_ATPase_C domain-containing protein)
- eat-6 (Sodium/potassium-transporting ATPase subunit alpha)
- mca-1 (Plasma membrane calcium-transporting ATPase mca-1)
- mca-2 (Calcium-transporting ATPase)
- mca-3 (Calcium-transporting ATPase)
- pmr-1 (Calcium-transporting ATPase)
- sca-1 (Calcium-transporting ATPase)
- spe-5 (V-type proton ATPase subunit B 2)
- unc-32 (V-type proton ATPase 116 kDa subunit a 1)
- vha-1 (V-type proton ATPase 16 kDa proteolipid subunit c 1)
- vha-10 (putative V-type proton ATPase subunit G)
- vha-11 (V-type proton ATPase subunit C)
- vha-12 (V-type proton ATPase subunit B 1)
- vha-13 (V-type proton ATPase catalytic subunit A)
- vha-14 (V-type proton ATPase subunit D)
- vha-15 (putative V-type proton ATPase subunit H 2)
- vha-16 (V-type proton ATPase subunit)
- vha-17 (V-type proton ATPase subunit e)
- vha-18 (putative V-type proton ATPase subunit H 1)
- vha-2 (V-type proton ATPase 16 kDa proteolipid subunit c 3)
- vha-5 (V-type proton ATPase 116 kDa subunit a 2)
- vha-6 (V-type proton ATPase 116 kDa subunit a 3)
- vha-7 (V-type proton ATPase 116 kDa subunit a 4)
- vha-8 (V-type proton ATPase subunit E)
- vha-9 (putative V-type proton ATPase subunit F)

GO term: ATPase-coupled monoatomic cation transmembrane transporter activity
Enables the transfer of a solute or solutes from one side of a membrane to the other according to the reaction: ATP + H2O + cation(out) = ADP + phosphate + cation(in).
Identifier: GO:0019829
Synonyms: ATP-dependent cation transmembrane transporter activity; cation-transporting ATPase activity
Parent terms: is a monoatomic cation transmembrane transporter activity; is a active monoatomic ion transmembrane transporter activity; is a ATPase-coupled transmembrane transporter activity
Child terms with annotated genes: P-type calcium transporter activity (5); P-type proton-exporting transporter activity (1); P-type sodium transporter activity (1); P-type potassium transmembrane transporter activity (2); P-type magnesium transporter activity (1); proton-transporting ATPase activity, rotational mechanism (18); P-type manganese transporter activity (1)
